microRNA set: small GTPase mediated signal transduction (GO:0007264)
Species: Homo sapiens
Database: miEAA, GO Annotations indirect mature

microRNAs (657):
hsa-miR-1207-5p, hsa-miR-4438, hsa-miR-191-5p, hsa-miR-4778-3p, hsa-miR-4433a-3p, hsa-miR-493-3p, hsa-miR-6785-5p, hsa-miR-342-3p, hsa-miR-374b-5p, hsa-miR-4295, hsa-miR-4771, hsa-miR-3189-5p, hsa-miR-483-3p, hsa-miR-5699-5p, hsa-miR-6082, hsa-miR-6770-5p, hsa-miR-4649-3p, hsa-miR-5571-3p, hsa-miR-491-5p, hsa-miR-6511a-5p, hsa-miR-19b-1-5p, hsa-miR-3928-5p, hsa-miR-6876-5p, hsa-miR-7150, hsa-miR-30c-2-3p,
hsa-miR-5590-5p, hsa-miR-650, hsa-miR-6759-5p, hsa-miR-34a-5p, hsa-miR-3925-3p, hsa-miR-6893-5p, hsa-miR-4306, hsa-miR-3192-3p, hsa-miR-548ag, hsa-miR-6856-5p, hsa-miR-6796-3p, hsa-miR-4329, hsa-miR-223-5p, hsa-miR-451b, hsa-miR-766-5p, hsa-miR-2115-3p, hsa-miR-5195-3p, hsa-miR-142-5p, hsa-miR-4725-5p, hsa-miR-7705, hsa-miR-425-3p, hsa-miR-4728-5p, hsa-miR-5196-5p, hsa-miR-1260a, hsa-miR-106b-5p,
hsa-miR-30a-3p, hsa-miR-548q, hsa-miR-1293, hsa-miR-500b-3p, hsa-miR-185-5p, hsa-miR-4252, hsa-miR-5197-3p, hsa-miR-922, hsa-miR-3155b, hsa-miR-139-5p, hsa-miR-365a-3p, hsa-miR-7845-5p, hsa-miR-1253, hsa-miR-8089, hsa-miR-6783-5p, hsa-miR-4722-5p, hsa-miR-4454, hsa-miR-764, hsa-miR-607, hsa-miR-202-3p, hsa-miR-19b-2-5p, hsa-miR-6516-5p, hsa-miR-4659b-3p, hsa-miR-4654, hsa-miR-372-5p,
hsa-miR-424-5p, hsa-miR-6883-5p, hsa-miR-519c-3p, hsa-miR-6758-3p, hsa-miR-3122, hsa-miR-4685-5p, hsa-miR-663a, hsa-miR-2681-3p, hsa-miR-20b-5p, hsa-miR-520a-5p, hsa-miR-3611, hsa-miR-940, hsa-miR-2682-5p, hsa-miR-616-5p, hsa-miR-7111-3p, hsa-miR-371b-5p, hsa-miR-6818-3p, hsa-miR-371a-5p, hsa-miR-4768-5p, hsa-miR-6133, hsa-miR-6763-5p, hsa-miR-129-5p, hsa-miR-221-3p, hsa-miR-432-3p, hsa-miR-449a,
hsa-miR-5187-3p, hsa-miR-1343-5p, hsa-miR-320c, hsa-miR-6867-5p, hsa-miR-449c-5p, hsa-miR-3175, hsa-miR-6756-3p, hsa-miR-124-3p, hsa-miR-4762-3p, hsa-miR-658, hsa-miR-766-3p, hsa-miR-7107-5p, hsa-miR-1-3p, hsa-miR-432-5p, hsa-miR-3924, hsa-miR-548bb-3p, hsa-miR-4499, hsa-miR-6722-5p, hsa-miR-4652-5p, hsa-miR-3665, hsa-miR-378a-5p, hsa-miR-4695-5p, hsa-miR-4481, hsa-miR-320b, hsa-miR-519d-3p,
hsa-miR-4418, hsa-miR-4726-5p, hsa-miR-10b-5p, hsa-miR-5586-3p, hsa-miR-100-5p, hsa-miR-4763-3p, hsa-miR-1910-5p, hsa-miR-5588-3p, hsa-miR-181d-5p, hsa-miR-4741, hsa-miR-4700-5p, hsa-miR-6760-5p, hsa-miR-507, hsa-miR-5692c, hsa-miR-5690, hsa-miR-6848-3p, hsa-miR-3141, hsa-miR-4316, hsa-miR-16-1-3p, hsa-miR-3692-5p, hsa-miR-1537-3p, hsa-let-7g-5p, hsa-miR-8065, hsa-miR-7977, hsa-miR-129-2-3p,
hsa-miR-586, hsa-miR-3622b-3p, hsa-miR-509-5p, hsa-miR-93-3p, hsa-miR-638, hsa-miR-484, hsa-miR-129-1-3p, hsa-miR-4296, hsa-miR-369-3p, hsa-miR-4644, hsa-miR-3612, hsa-miR-5699-3p, hsa-miR-5011-5p, hsa-miR-149-5p, hsa-miR-5692a, hsa-miR-375-3p, hsa-miR-30e-5p, hsa-miR-6499-3p, hsa-miR-203a-3p, hsa-miR-29c-3p, hsa-miR-4251, hsa-miR-320a-3p, hsa-miR-3663-5p, hsa-miR-6738-3p, hsa-miR-1279,
hsa-let-7e-5p, hsa-miR-8052, hsa-miR-3689a-3p, hsa-miR-450a-2-3p, hsa-miR-4784, hsa-miR-6793-5p, hsa-miR-548c-3p, hsa-miR-6780a-3p, hsa-miR-330-3p, hsa-miR-3152-5p, hsa-miR-2110, hsa-miR-6778-5p, hsa-miR-6853-5p, hsa-miR-615-3p, hsa-miR-4266, hsa-miR-26a-5p, hsa-miR-4483, hsa-miR-181d-3p, hsa-miR-885-5p, hsa-miR-4524b-3p, hsa-miR-6780a-5p, hsa-miR-4450, hsa-miR-6124, hsa-miR-497-5p, hsa-miR-624-3p,
hsa-miR-4743-5p, hsa-miR-101-5p, hsa-miR-5692b, hsa-miR-30d-5p, hsa-miR-423-5p, hsa-miR-30a-5p, hsa-miR-4724-5p, hsa-miR-548ac, hsa-miR-30c-1-3p, hsa-miR-4699-3p, hsa-miR-4756-5p, hsa-miR-449b-5p, hsa-miR-335-3p, hsa-miR-665, hsa-miR-509-3-5p, hsa-miR-1250-3p, hsa-let-7a-5p, hsa-miR-6782-5p, hsa-miR-329-3p, hsa-miR-3166, hsa-miR-6807-5p, hsa-miR-3136-5p, hsa-miR-6806-3p, hsa-miR-153-5p, hsa-miR-4282,
hsa-miR-539-5p, hsa-miR-132-3p, hsa-miR-3202, hsa-miR-103a-2-5p, hsa-miR-215-5p, hsa-miR-887-5p, hsa-miR-6864-5p, hsa-miR-3689b-3p, hsa-miR-5572, hsa-miR-411-5p, hsa-miR-6127, hsa-miR-3714, hsa-miR-3614-3p, hsa-miR-6501-5p, hsa-miR-744-3p, hsa-miR-3646, hsa-miR-219b-3p, hsa-miR-583, hsa-miR-106a-5p, hsa-miR-138-5p, hsa-miR-7112-3p, hsa-miR-182-5p, hsa-miR-6836-3p, hsa-miR-708-3p, hsa-miR-4667-5p,
hsa-miR-376a-5p, hsa-miR-455-5p, hsa-miR-3605-5p, hsa-miR-22-3p, hsa-miR-3913-5p, hsa-miR-30b-5p, hsa-miR-6857-5p, hsa-miR-200a-3p, hsa-miR-525-5p, hsa-miR-6847-3p, hsa-miR-4793-3p, hsa-miR-526b-3p, hsa-miR-3659, hsa-miR-106a-3p, hsa-miR-3679-5p, hsa-miR-8057, hsa-miR-1273h-3p, hsa-miR-6894-5p, hsa-miR-30b-3p, hsa-miR-141-3p, hsa-miR-3617-5p, hsa-miR-6779-5p, hsa-miR-107, hsa-miR-373-5p, hsa-miR-4448,
hsa-miR-5002-5p, hsa-miR-4482-5p, hsa-miR-3942-3p, hsa-miR-6781-5p, hsa-miR-2276-3p, hsa-miR-29a-5p, hsa-miR-3150a-3p, hsa-miR-2467-3p, hsa-miR-4730, hsa-miR-146a-5p, hsa-miR-4638-5p, hsa-miR-553, hsa-miR-4488, hsa-miR-655-3p, hsa-miR-3622b-5p, hsa-miR-3127-3p, hsa-miR-6777-5p, hsa-miR-5008-5p, hsa-miR-10a-5p, hsa-miR-548p, hsa-miR-301b-3p, hsa-miR-6736-3p, hsa-miR-9500, hsa-miR-134-5p, hsa-let-7d-5p,
hsa-miR-590-3p, hsa-miR-4745-5p, hsa-miR-4475, hsa-miR-1178-5p, hsa-miR-6848-5p, hsa-miR-15a-5p, hsa-miR-511-3p, hsa-miR-4433a-5p, hsa-miR-144-3p, hsa-miR-6818-5p, hsa-miR-200b-3p, hsa-miR-33b-5p, hsa-miR-1237-5p, hsa-miR-6837-5p, hsa-miR-6126, hsa-miR-224-5p, hsa-miR-6787-5p, hsa-miR-409-3p, hsa-miR-4267, hsa-miR-3686, hsa-miR-6875-3p, hsa-miR-3620-3p, hsa-miR-4776-3p, hsa-miR-4769-5p, hsa-miR-519a-3p,
hsa-miR-7152-3p, hsa-miR-6748-5p, hsa-miR-26b-5p, hsa-miR-138-2-3p, hsa-miR-6513-3p, hsa-miR-181a-5p, hsa-miR-145-5p, hsa-miR-1185-5p, hsa-miR-365b-3p, hsa-miR-6854-5p, hsa-miR-363-5p, hsa-miR-7106-5p, hsa-miR-3130-5p, hsa-miR-6846-5p, hsa-miR-4735-5p, hsa-miR-4658, hsa-miR-1295b-5p, hsa-miR-4632-3p, hsa-miR-769-5p, hsa-miR-4260, hsa-miR-7-5p, hsa-miR-4697-5p, hsa-miR-6790-3p, hsa-miR-548h-3p, hsa-miR-34c-5p,
hsa-miR-3666, hsa-miR-4633-5p, hsa-miR-6892-5p, hsa-miR-4515, hsa-miR-8085, hsa-miR-192-5p, hsa-miR-374c-5p, hsa-miR-433-5p, hsa-miR-1321, hsa-miR-520f-5p, hsa-miR-6769a-5p, hsa-miR-651-3p, hsa-miR-3692-3p, hsa-miR-134-3p, hsa-miR-4311, hsa-miR-6766-5p, hsa-miR-1233-5p, hsa-miR-574-5p, hsa-miR-5587-5p, hsa-miR-3150b-3p, hsa-miR-4711-5p, hsa-miR-376c-3p, hsa-miR-3916, hsa-miR-4768-3p, hsa-miR-25-5p,
hsa-miR-1260b, hsa-miR-92a-2-5p, hsa-miR-1249-5p, hsa-miR-4513, hsa-miR-29b-2-5p, hsa-miR-6843-3p, hsa-miR-6796-5p, hsa-miR-3199, hsa-miR-6808-5p, hsa-miR-4720-3p, hsa-miR-6809-3p, hsa-miR-3119, hsa-miR-130b-3p, hsa-miR-429, hsa-miR-19b-3p, hsa-miR-377-5p, hsa-miR-302f, hsa-miR-6131, hsa-miR-4696, hsa-miR-127-5p, hsa-miR-194-5p, hsa-miR-4429, hsa-miR-1910-3p, hsa-miR-1908-5p, hsa-miR-3133,
hsa-miR-20a-3p, hsa-miR-4693-3p, hsa-miR-6761-5p, hsa-miR-130a-3p, hsa-miR-4500, hsa-miR-6877-5p, hsa-miR-365b-5p, hsa-miR-448, hsa-miR-6125, hsa-miR-4786-5p, hsa-miR-149-3p, hsa-miR-3920, hsa-miR-548az-5p, hsa-miR-4747-5p, hsa-miR-769-3p, hsa-miR-128-3p, hsa-miR-7154-3p, hsa-miR-744-5p, hsa-miR-548t-5p, hsa-miR-4709-5p, hsa-miR-7114-5p, hsa-miR-6838-5p, hsa-miR-3135a, hsa-miR-455-3p, hsa-miR-301a-3p,
hsa-miR-503-5p, hsa-miR-4439, hsa-miR-197-3p, hsa-miR-24-3p, hsa-miR-1827, hsa-miR-4264, hsa-miR-298, hsa-miR-659-3p, hsa-miR-19a-5p, hsa-miR-335-5p, hsa-miR-1305, hsa-miR-3667-5p, hsa-miR-4739, hsa-miR-4476, hsa-miR-183-5p, hsa-miR-6825-5p, hsa-miR-602, hsa-let-7i-5p, hsa-miR-6758-5p, hsa-miR-567, hsa-miR-3918, hsa-miR-31-5p, hsa-miR-300, hsa-miR-6859-5p, hsa-miR-4680-5p,
hsa-miR-6828-5p, hsa-miR-939-5p, hsa-miR-581, hsa-miR-6731-5p, hsa-miR-6765-5p, hsa-miR-652-3p, hsa-miR-15b-3p, hsa-miR-4720-5p, hsa-miR-222-3p, hsa-miR-636, hsa-miR-2467-5p, hsa-miR-4804-3p, hsa-miR-548d-3p, hsa-miR-2278, hsa-miR-6840-3p, hsa-miR-4660, hsa-miR-6508-3p, hsa-miR-676-5p, hsa-let-7c-5p, hsa-miR-4303, hsa-miR-6799-5p, hsa-miR-18a-3p, hsa-miR-519b-3p, hsa-miR-548z, hsa-miR-361-5p,
hsa-miR-1236-5p, hsa-miR-433-3p, hsa-miR-98-5p, hsa-miR-6810-5p, hsa-miR-15b-5p, hsa-miR-3910, hsa-miR-381-3p, hsa-miR-1294, hsa-miR-6504-3p, hsa-miR-4257, hsa-miR-7162-3p, hsa-miR-6745, hsa-miR-506-3p, hsa-miR-3125, hsa-miR-483-5p, hsa-miR-212-3p, hsa-miR-3197, hsa-miR-1324, hsa-miR-6895-3p, hsa-miR-1303, hsa-miR-34b-5p, hsa-miR-4640-5p, hsa-miR-6821-3p, hsa-miR-4736, hsa-miR-6129,
hsa-miR-3158-5p, hsa-miR-4779, hsa-miR-20a-5p, hsa-miR-874-5p, hsa-miR-92a-3p, hsa-miR-181c-5p, hsa-miR-8066, hsa-miR-21-5p, hsa-miR-4510, hsa-miR-1914-5p, hsa-miR-125a-3p, hsa-miR-320d, hsa-miR-5591-3p, hsa-miR-4659b-5p, hsa-miR-6790-5p, hsa-miR-873-3p, hsa-miR-103a-3p, hsa-miR-6769b-5p, hsa-miR-4523, hsa-miR-3149, hsa-miR-4659a-3p, hsa-miR-6889-5p, hsa-miR-6770-3p, hsa-miR-1273h-5p, hsa-miR-542-3p,
hsa-miR-6733-3p, hsa-miR-1245b-3p, hsa-miR-3163, hsa-miR-4458, hsa-miR-101-3p, hsa-miR-4446-3p, hsa-miR-5700, hsa-miR-93-5p, hsa-miR-193b-3p, hsa-miR-6079, hsa-miR-19a-3p, hsa-miR-6833-3p, hsa-miR-3200-5p, hsa-miR-297, hsa-miR-4770, hsa-miR-142-3p, hsa-miR-6077, hsa-miR-23b-3p, hsa-miR-512-5p, hsa-miR-1469, hsa-miR-218-5p, hsa-miR-31-3p, hsa-miR-510-5p, hsa-miR-200c-3p, hsa-miR-1224-3p,
hsa-miR-557, hsa-miR-3118, hsa-miR-887-3p, hsa-miR-3689c, hsa-miR-374a-5p, hsa-miR-125a-5p, hsa-miR-181b-5p, hsa-miR-5192, hsa-miR-6501-3p, hsa-miR-6730-5p, hsa-miR-30d-3p, hsa-miR-6828-3p, hsa-miR-324-3p, hsa-miR-3613-3p, hsa-miR-4799-5p, hsa-miR-4675, hsa-miR-6873-5p, hsa-miR-195-5p, hsa-miR-30e-3p, hsa-miR-3622a-3p, hsa-miR-576-5p, hsa-miR-6086, hsa-miR-8076, hsa-miR-190a-3p, hsa-miR-3664-3p,
hsa-miR-641, hsa-miR-6088, hsa-miR-122-5p, hsa-miR-561-5p, hsa-miR-6788-5p, hsa-miR-92b-3p, hsa-miR-6857-3p, hsa-miR-570-3p, hsa-miR-18a-5p, hsa-miR-339-5p, hsa-miR-486-3p, hsa-miR-544a, hsa-miR-1276, hsa-miR-4328, hsa-miR-4265, hsa-miR-3619-5p, hsa-miR-6748-3p, hsa-miR-4749-5p, hsa-miR-593-3p, hsa-miR-6880-5p, hsa-miR-143-3p, hsa-miR-6824-5p, hsa-let-7b-5p, hsa-miR-7847-3p, hsa-miR-1912-3p,
hsa-miR-16-5p, hsa-miR-582-5p, hsa-miR-6855-3p, hsa-miR-6089, hsa-miR-6130, hsa-miR-198, hsa-miR-1248, hsa-miR-4659a-5p, hsa-miR-3934-5p, hsa-miR-6830-5p, hsa-miR-3680-3p, hsa-miR-4775, hsa-miR-765, hsa-miR-155-5p, hsa-miR-4423-5p, hsa-miR-6881-3p, hsa-miR-133a-5p, hsa-miR-3919, hsa-miR-4648, hsa-miR-6793-3p, hsa-miR-29a-3p, hsa-miR-374a-3p, hsa-miR-877-3p, hsa-miR-4706, hsa-miR-574-3p,
hsa-miR-450a-1-3p, hsa-miR-4758-3p, hsa-miR-424-3p, hsa-miR-6873-3p, hsa-miR-4322, hsa-miR-4428, hsa-miR-17-5p, hsa-miR-33a-5p, hsa-miR-365a-5p, hsa-miR-3155a, hsa-miR-136-5p, hsa-miR-4436b-5p, hsa-miR-30c-5p, hsa-miR-183-3p, hsa-miR-454-3p, hsa-miR-4781-3p, hsa-miR-1976, hsa-miR-6071, hsa-miR-181a-2-3p, hsa-miR-6756-5p, hsa-miR-4421, hsa-miR-450b-5p, hsa-miR-193b-5p, hsa-miR-656-3p, hsa-miR-545-5p,
hsa-miR-6800-3p, hsa-miR-6797-5p, hsa-miR-6513-5p, hsa-miR-125b-5p, hsa-let-7f-5p, hsa-miR-5580-3p, hsa-miR-6509-3p
